# alopecia

Organism: Mus musculus
Source: Rat Genome Database disease ontology annotations
Evidence codes: IAGP association of genotype and phenotype; IMP mutant phenotype; ISO sequence orthology

A hypotrichosis that is characterized by a loss of hair from the head or body.

Genes annotated directly (46):
- Trp63 (transformation related protein 63): ISO from ClinVar PMID:10535733
- Parp1 (poly (ADP-ribose) polymerase family, member 1): ISO from CTD PMID:20561897
- Igf1 (insulin-like growth factor 1): ISO PMID:10827403; ISO PMID:24499417
- Dsp (desmoplakin): ISO from ClinVar PMID:25741868
- Ar (androgen receptor): ISO from CTD PMID:15902657
- Vdr (vitamin D (1,25-dihydroxyvitamin D3) receptor): IMP PMID:11713240; ISO from ClinVar PMID:11564167; ISO from CTD PMID:1338926
- Srd5a2 (steroid 5 alpha-reductase 2): ISO from CTD PMID:17136762
- Foxn1 (forkhead box N1): ISO PMID:10206641
- Trpv3 (transient receptor potential cation channel, subfamily V, member 3): ISO PMID:16858425
- Hr (Hr, lysine demethylase and nuclear receptor corepressor): ISO from CTD PMID:16455232; ISO from ClinVar PMID:25741868; ISO PMID:9736769
- Supv3l1 (suppressor of var1, 3-like 1 (S. cerevisiae)): ISO from CTD PMID:19145458
- Tnfrsf10b (tumor necrosis factor receptor superfamily, member 10b): ISO from CTD PMID:19652058
- Cav1 (caveolin 1, caveolae protein): ISO from ClinVar PMID:25741868
- Cdsn (corneodesmosin): ISO PMID:12754508
- Ppt1 (palmitoyl-protein thioesterase 1): ISO from ClinVar PMID:17576681
- Notch1 (notch 1): ISO from ClinVar PMID:16025100
- Far2 (fatty acyl CoA reductase 2): IAGP from MouseDO
- Puf60 (poly-U binding splicing factor 60): ISO from ClinVar PMID:25741868
- Mthfr (methylenetetrahydrofolate reductase): ISO from CTD PMID:18381794
- Uba2 (ubiquitin-like modifier activating enzyme 2): ISO from ClinVar PMID:25741868
- Dok7 (docking protein 7): ISO from ClinVar PMID:16794080
- H2-Q4 (histocompatibility 2, Q region locus 4): ISO PMID:7573371
- Prss8 (serine protease 8 (prostasin)): ISO PMID:20201958
- Mlph (melanophilin): ISO from OMIA PMID:11887392
- Crh (corticotropin releasing hormone): ISO from CTD PMID:21359208
- Opa1 (OPA1, mitochondrial dynamin like GTPase): ISO from ClinVar PMID:25741868
- Prkar1a (protein kinase, cAMP dependent regulatory, type I, alpha): ISO from CTD PMID:29367455
- Col17a1 (collagen, type XVII, alpha 1): ISO from ClinVar PMID:25741868
- Myo1e (myosin IE): ISO from ClinVar PMID:28492532
- Zfp36 (zinc finger protein 36): ISO from CTD PMID:15944294
- Tnxb (tenascin XB): ISO from ClinVar PMID:25741868
- Tnfaip3 (tumor necrosis factor, alpha-induced protein 3): ISO from ClinVar PMID:25741868
- Dsg4 (desmoglein 4): ISO PMID:15617564
- Rhoa (ras homolog family member A): ISO from CTD PMID:31570889
- Brd4 (bromodomain containing 4): ISO from CTD PMID:25242322
- Bdnf (brain derived neurotrophic factor): ISO PMID:21729031
- Pstpip1 (proline-serine-threonine phosphatase-interacting protein 1): ISO from ClinVar PMID:28492532
- Esr2 (estrogen receptor 2 (beta)): susceptibility, ISO PMID:22014031
- Krt71 (keratin 71): ISO PMID:20179389
- H2-M2 (histocompatibility 2, M region locus 2): ISO PMID:7573371
- Krt9 (keratin 9): ISO from ClinVar PMID:22262370
- Abcc2 (ATP-binding cassette, sub-family C member 2): ISO from CTD PMID:18381794
- Tpmt (thiopurine methyltransferase): ISO PMID:24322830
- Plcd1 (phospholipase C, delta 1): IMP PMID:12805213
- Zdhhc13 (zinc finger, DHHC domain containing 13): ISO from CTD PMID:20548961
- Pkp1 (plakophilin 1): ISO from ClinVar PMID:25741868

Genes annotated directly: ISO from ClinVar (5):
Arid1b, Foxc1, Hecw2, Sash1, Smarcd1

Shown not to apply (1):
- Esr2 : no association, ISO PMID:22509838

Further genes annotated to more specific terms (63):
Nfkb1, Hdac2, Antxr1, Htra1, Stx17, Padi3, Rbm28, Ugp2, Kdm5a, Srebf1, Cnot1, Cxcl9, Dcaf17, Il1rn, Ahsg, Liph, Lss, Il4, Kdm4c, Rin2, Kdm4a, Il18, Cchcr1, Il2, Hdac7,
Hdac1, Ptpn22, Alx4, Ctla4, Slc6a8, Krt14, Gm25541, Atr, Kdm1a, Kdm4b, Ednra, Mx1, Cldn1, Raet1d, Ppp1cb, Sox18, Gjb2, Dnmt1, H2-Ab1, Asxl3, Atp1a3, Gja1, Ulbp3, H2-Aa, Zpr1,
Cxcr3, Trps1, Ehmt2, Ikzf4, Ghsr, Il2ra, Cxcl10, Odc1, Prdx5, Shoc2, Mbtps2, Cd3g, Notch4

Identifier: DOID:987
Synonyms: AGA1; alopecia cicatrisata; alopecia cicatrisatas; androgenetic alopecia 1; Baldness; Female Pattern Baldness
Parent terms: is a hypotrichosis; is a Anatomical Pathological Conditions
Child terms with annotated genes: alopecia universalis (3); mandibulofacial dysostosis with alopecia (1); atrichia with papular lesions (2); T-cell immunodeficiency, congenital alopecia, and nail dystrophy (1); autosomal recessive cerebral arteriopathy with subcortical infarcts and leukoencephalopathy 2 (1); alopecia-mental retardation syndrome (3); frontonasal dysplasia 2 (1); hypotrichosis 7 (1); dermatopathia pigmentosa reticularis (1); hypotrichosis-lymphedema-telangiectasia-renal defect syndrome (1); loose anagen hair syndrome (2); alopecia, neurologic defects, and endocrinopathy syndrome (1); GAPO syndrome (1); Woodhouse-Sakati syndrome (1); Urban Schosser Spohn Syndrome (1); Macrocephaly, Alopecia, Cutis Laxa, and Scoliosis (1); IFAP Syndrome (3); Cutaneous Telangiectasia and Cancer Syndrome, Familial (1); Neurodevelopmental Disorder with Alopecia and Brain Abnormalities (1); GROWTH RESTRICTION, HYPOPLASTIC KIDNEYS, ALOPECIA, AND DISTINCTIVE FACIES (1); Alopecia Congenita Keratosis Palmoplantaris (1); Central Centrifugal Cicatricial Alopecia (1); ichthyosis, leukocyte vacuoles, alopecia, and sclerosing cholangitis (1); Cancer, Alopecia, Pigment Dyscrasia, Onychodystrophy, and Keratoderma (1); alopecia areata (38)
